Organism: Homo sapiens
Source: Gene Ontology annotations
Aspect: molecular function
Evidence codes: IEA electronic annotation; NAS non-traceable author statement; TAS traceable author statement

Genes annotated directly (4):
- LTB4R2: enables, TAS PMID:10889186; IEA
- CYSLTR1: enables, TAS PMID:10391245; IEA
- LTB4R: enables, TAS PMID:9177352; IEA
- CYSLTR2: enables, NAS PMID:10913337; IEA

GO term: leukotriene receptor activity
Combining with a leukotriene to initiate a change in cell activity. Leukotrienes are pharmacologically active substances with a set of three conjugated double bonds; some contain a peptide group based on cysteine.
Identifier: GO:0004974
Parent terms: is a icosanoid receptor activity
Child terms with annotated genes: cysteinyl leukotriene receptor activity (2); leukotriene B4 receptor activity (2)
